Organism: Macaca mulatta
Source: Gene Ontology annotations
Aspect: biological process
Evidence codes: IEA electronic annotation

Genes annotated directly (2):
- LMNA (lamin A/C): involved in, IEA
- XRCC4 (X-ray repair cross complementing 4): involved in, IEA

GO term: DNA double-strand break attachment to nuclear envelope
A process in which the DNA double-strand breaks are attached to the inner surface of the nuclear envelope proximal to the spindle pole body, or iMTOCs.
Identifier: GO:1990683
Parent terms: is a chromosome attachment to the nuclear envelope
